# neuroblastoma, susceptibility to, 3

Organism: Homo sapiens
Source: GenCC gene-disease validity submissions

Genes (1):
- ALK (ALK receptor tyrosine kinase): strong (autosomal dominant, Ambry Genetics); definitive (autosomal dominant, ClinGen) PMID:18724359 PMID:18923524; strong (autosomal dominant, Labcorp Genetics (formerly Invitae)) PMID:18724359; definitive (autosomal dominant, G2P) PMID:18724359; 1 more

Identifier: MONDO:0013083
